Pathway: Ubiquitin proteasome pathway
Species: Mus musculus
Database: PANTHER Pathway, Enrichment Map gene sets
Identifier: P00060
Note: members projected from human orthologs

Genes (23):
Ube2v2, Ube2t, Atg7, Uba7, Sae1, Ube2d1, Ube2c, Ube2l6, Ube2k, Uba1, Uba6, Uba2, Ube2a, Ube2l3, Ube2d3, Ube2g2, Ube2b, Ube2n, Uba3, Ube2e1, Ube2e3, Ube2g1, Ube2e2
